Organism: Rattus norvegicus
Source: Enrichr library MoTrPAC 2023
Set type: genes responding to endurance training in rat tissues
Resource: https://motrpac-data.org/

Up-regulated or higher (16):
AC110709.1, AABR07035479.1, Cyp27a1, Nupr1, Aqp9, Lig1, Mboat7, Ddi2, C4a, Casp6, AABR07006049.2, Slc27a5, Erg28, C4b, Clip3, Mt2-ps1

Down-regulated or lower (8):
- AABR07002870.2
- AABR07032202.1
- AC117101.1
- Aldh18a1 (aldehyde dehydrogenase 18 family, member A1)
- Cyp4a2 (cytochrome P450, family 4, subfamily a, polypeptide 2)
- LOC108348130
- Mcm6 (minichromosome maintenance complex component 6)
- Mfap4 (microfibril associated protein 4)

Set: T68-Liver Male 4W
